# Single cell expression cluster 79: Photoreceptor cells - Phototransduction

Organism: Homo sapiens
Source: Human Protein Atlas

Genes (275):
OR6J1, CATSPER2, PALB2, CPLX4, RGS9BP, BBS7, CLUL1, DOP1A, ABHD17B, SEC14L5, CEP104, ZNF253, GNGT2, ABLIM3, RTBDN, CASZ1, SH3TC2, KCNB2, BCO2, PDE6H, IMPG2, SMIM40, IGFL4, OXR1, GLMN,
GDPD5, CEP170B, BBS12, MECR, DHDDS, LMTK3, ANKS3, NT5E, TLX2, OPN1SW, SCAPER, OSBP2, ARL3, TRIM37, PARP16, WFDC10B, DDC, SCAMP5, R3HCC1, GOLGA1, PPEF2, GUCA1C, PCBP3, PCARE, GRK1,
CEP112, MSH2, ROM1, CAPN7, MTMR7, PAQR4, GRIPAP1, SLC4A7, SYDE2, EXOC4, KCNB1, BBS4, ZNF385A, SGIP1, MMS19, CEP164, LRFN2, TULP1, CUEDC1, PROM1, TPRX1, RPGRIP1, POC5, L2HGDH, KCNV2,
MOK, ELOVL4, KCNJ14, AP3B2, ALG1, FAIM, MPP4, PITPNM2, DSCAML1, ELFN1, SAMD11, NR2E3, FAF1, GPR160, UBE2Q2, YPEL2, MCUR1, RCVRN, GET1-SH3BGR, VPS37C, RHOT2, USH2A, FSCN2, TMEM244, ENSG00000267952,
VAX2, OPN1MW, TTC39C, UBTD1, FABP12, ZNF326, TMEM229B, ZNF470, LRIT2, RRP1B, ABCA4, TTC8, CERKL, ENSG00000269035, KIFC3, HSDL1, PRTG, LHFPL3, VPS36, RAX2, GRTP1, DRD4, SAMD7, GUCY2F, ST6GALNAC2,
TLCD5, PSKH2, RDH8, RS1, SLC2A11, AIPL1, LOC122455340, ADCY1, AK4P3, TLCD3B, HCN1, TMEM237, RNF144A, ZFYVE26, OPN1LW, TDRD7, UBAP1L, ZKSCAN2, ZMYND19, OR1I1, PHYHD1, GUCA1B, CNGB1, EML2, DLG4,
CRX, DENND2B, NMNAT3, PDE6B, DPP3, TUB, DNAH2, MYO3B, RHO, MTA2, ESRRB, MYBPHL, KRABD2, ENSG00000286268, PPARA, CADM1, FSD1L, ANKRD33, SLC24A1, EZH1, ARMC9, TNPO1, RAB41, MAP2, ADAMTS3,
PDE6A, TMEM108, CLASP1, LAPTM4B, ADD1, FBXO22, TMEM138, UBE2QL1, KDM5B, ARL13B, GLB1L2, EYS, DFFB, SP7, PRPH2, PDE6C, TRPV1, TTC31, CNGA1, ZNF30, PDE6G, CDHR1, WDR31, KTI12, KIF3B,
RGS9, PPIP5K1, C7orf33, MAK, ENSG00000254706, THSD7B, LOC112694756, MYPOP, BMPR1A, PEX14, MFSD11, PRELID2, DIXDC1, ENSG00000255432, RABL3, MEAK7, RBP3, RDH12, GRK7, CAMSAP1, GAL3ST3, JAM3, ATP6V0A1, GNGT1, DUSP26,
PDC, ENSG00000268465, VEZT, CDK5RAP1, MBTPS1, MAP4K1, KPNA3, KLHL34, FAM161A, DPYSL3, TBC1D32, NTM, AGPAT3, CNNM4, PHLPP2, HACE1, FRMPD1, MSI1, AKAP9, ARL6, MYO9A, WNK2, CABP4, GRAMD1B, ENSG00000256349,
RP1L1, OR6B3, TTLL5, CC2D2A, PSD, ENO2, SAG, FAM169A, PUM3, PLEKHB1, KRT26, RCBTB1, GUCY2D, GNAT1, IMPG1, GNB1, CNGB3, UCKL1, KCNC4, MESP2, GUCA1A, ARR3, PRCD, VPS37A, DCST1
